GO term: aminomethyltransferase activity
Species: Sus scrofa
Database: Gene Ontology annotations
Description: Catalysis of the reaction: N(6)-[(R)-S(8)-aminomethyldihydrolipoyl]-L-lysyl-[protein] + (6S)-5,6,7,8-tetrahydrofolate = N(6)-[(R)-dihydrolipoyl]-L-lysyl-[protein] + (6R)-5,10-methylene-5,6,7,8-tetrahydrofolate + NH4+.
Identifier: GO:0004047
Parent terms: is a hydroxymethyl-, formyl- and related transferase activity
Aspect: molecular function
Evidence codes: IBA biological aspect of ancestor; IEA electronic annotation

Genes annotated directly (1):
- AMT (aminomethyltransferase): enables, IEA; IBA
